Organism: Sus scrofa
Source: Gene Ontology annotations
Aspect: biological process
Evidence codes: IEA electronic annotation

Genes annotated directly (1):
- EMP2 (epithelial membrane protein 2): involved in, IEA

GO term: embryonic process involved in female pregnancy
A reproductive process occurring in the embryo or fetus that allows the embryo or fetus to develop within the mother.
Identifier: GO:0060136
Parent terms: is a multicellular organismal reproductive process; part of female pregnancy; part of embryo development ending in birth or egg hatching
